Relations of Homo sapiens TNFSF4 in MSigDB transcription factor motif sets, through Pathway Commons

TNFSF4 has its expression controlled by CBFA2T2; CBFA2T3; CRX; ETS2; FOXO4; HMGA1; MECOM; REPIN1; RUNX1; TFAP4; TP53.